TCF24 (transcription factor 24)
Homo sapiens, ChEA3 tissue library, heart

Content: genes co-expressed with the factor in samples of this tissue

Co-expressed genes (300):
CD5L NKAPL OSGIN1 CEBPB UBE2B CPTP CHADL LYRM1 IGHV3-74 CEBPD DUSP8 SCGB1D2 CLDN12 RP11-330H6.5 KCNK7 SLC19A2 TMEM81 PCDHB4 JMJD6 IGLV2-23 GKAP1 UBE2D1 PPTC7 CHST7 MTATP6P26
DBNDD2 KLHL31 MBNL2 SMIM5 TMEM38B UBE2QL1 CAV3 MRPL34 NDUFAF4 HADHB NDUFB2 EGLN1 TMEM140 CHPT1 EIF1B TENT5A CHCHD4 CFD RETREG1 TM2D3 IP6K3 MKNK2 ANAPC16 NDUFAF5 RP3-399J4.1
ANKRD9 HSPB8 INSYN1 SESN1 PXMP2 DCAF4L1 IGKV2-24 SPACDR MCRIP2 HPR APOBEC2 COQ8A COX5A USP2 TOB1 KLF15 ECHDC3 C1orf105 CIMIP2C ECH1 SLC22A5 CBFA2T3 BAG3 PLA2G4F SPR
ZNF541 ESRRA SLC41A1 VSIG2 SHISA8 G0S2 FUNDC2 S100A1 CDK2AP2 PERM1 LRRC14B ABHD3 TOB2 SH3RF2 NDUFA5 MSRB2 RHOD ETFRF1 CPNE4 DLL1 PLCL1 PTGDS LRRC10B SGCG FBXL17
CDC37L1 OSBPL1A EIF4E3 PPP2R5A LDAF1 RBFOX1 APOD TKTL1 ABHD10 LGI3 AK3 SPHAR CD36 DUSP26 CKMT2 COX6A2 NDUFB5 CACNA2D3 TMEM143 TAMALIN DNAJC19 TDRD10 CYC1 PTTG2 KCNJ11
ENPP4 LMBRD1 GTF3A NDUFB6 ADRB1 SELENOK CST3 RPS23P6 PPID PCBD1 IGIP TUBA3E SLC5A1 ISCA1 TMEM70 TCP10L3 NDUFAB1 NDUFA1 MAP1LC3A TDRD6 SAP25 POU2AF3 CSGALNACT1 MT-ND2 SLC25A20
ECSIT NR0B2 ATP5MJ NOAZFP TRIM54 PHYH PAM16 SLC1A3 DUSP3 UBE2D4 TIMM21 CHCHD10 SLC25A30 PWWP2B ADCYAP1R1 LRRC2 VN1R1 CKM SH3GL1P3 GPD1L ART3 ATP5PF MRPS24 COX14 COX6B1
TTC1 RRAGD RGMA LYSMD4 UQCRQ KLF4 TAS1R3 CYCS UCN ILRUN MED9 TMEM50B NAA30 AMIGO1 SLC26A9 NALF2 SUCLG1 FAM167B UQCRH FDX1 WIF1 RGS1 SDHA YAF2 APOO
SDHB ZC2HC1C MLIP RBM18 FAM222A PPP1R3F GLRX2 ZNF540 SPARCL1 RILP NDUFA8 MRPL50 COQ2 RAB6B CDC42EP4 PLPP7 UQCR11 RHOQ MYPOP COX6C GON7 STXBP6 ASB15 NUDT16L2P PTGR2
NDUFC1 RP11-87C12.2 COX4I1 TMEM126A NDUFB4 RASD1 MXI1 IKZF5 KCNJ8 PABIR1 NIPSNAP3B WWP1 CDK18 GOT2 SDHD PMP22 KLHL7 LCN10 CMC1 BCL7B SLC25A4 TSHZ1 PAIP2B C11orf96 MED21
TUBE1 MPP3 ZNF768 PPP1R3G S1PR4 RFK ARHGAP27 SMCO1 LPAR5 LDB3 GGTA2P MTERF3 MZT2A PDHA1 ACAA2 TNNI3 FEM1C SDHAF3 CDH19 MOCS2 FITM2 THAP2 PPIL1 CIMAP1D VIT
VEGFD CRYAB CPEB4 ATP5PO MID1IP1 COBL PIP5K1B CHRNA4 ABLIM1 ASB10 AS3MT RIDA CPAMD8 PDE4A CEBPZOS BCL2 PARVB GFOD1 GUCD1 EDNRB BORCS7 SELENOW SOD1 SPATA2 ADPRHL1
